Organism: Nakaseomyces glabratus CBS 138
Source: Gene Ontology annotations
Aspect: molecular function
Evidence codes: IEA electronic annotation

Genes annotated directly (1):
- INP53 (INP53): enables, IEA

GO term: inositol-4,5,6-triphosphate 5-phosphatase activity
Catalysis of the reaction: 1D-myo-inositol 4,5,6-trisphosphate + H2O = 1D-myo-inositol 4,6-bisphosphate + phosphate.
Identifier: GO:1990648
Parent terms: is a inositol trisphosphate phosphatase activity
